Organism: Homo sapiens
Source: miEAA, GO Annotations indirect mature

microRNAs (620):
hsa-miR-4499 hsa-let-7a-5p hsa-miR-3121-5p hsa-miR-520h hsa-miR-4649-3p hsa-miR-149-3p hsa-miR-6134 hsa-miR-515-5p hsa-miR-6127 hsa-miR-4464 hsa-miR-524-5p hsa-miR-616-5p hsa-miR-4300 hsa-miR-1321 hsa-miR-23b-3p hsa-miR-2278 hsa-miR-4753-5p hsa-miR-548aj-5p hsa-miR-580-5p hsa-miR-4773 hsa-miR-1468-3p hsa-miR-4795-5p hsa-miR-6877-3p hsa-miR-6856-3p hsa-miR-6089
hsa-miR-6887-3p hsa-miR-3941 hsa-miR-16-1-3p hsa-miR-3616-5p hsa-miR-8485 hsa-miR-371a-5p hsa-miR-6880-5p hsa-miR-4704-3p hsa-miR-6731-3p hsa-miR-4728-5p hsa-miR-6847-5p hsa-miR-6887-5p hsa-miR-3664-3p hsa-miR-520c-5p hsa-miR-488-3p hsa-miR-25-3p hsa-miR-6752-5p hsa-miR-4635 hsa-miR-4701-3p hsa-miR-362-3p hsa-miR-3646 hsa-miR-4441 hsa-miR-4682 hsa-miR-4486 hsa-miR-6781-3p
hsa-miR-6766-5p hsa-miR-340-3p hsa-miR-4505 hsa-miR-374a-5p hsa-miR-518e-5p hsa-miR-195-5p hsa-miR-1273h-5p hsa-miR-377-3p hsa-miR-302c-3p hsa-miR-4689 hsa-miR-323a-5p hsa-miR-1343-5p hsa-let-7e-5p hsa-miR-6785-5p hsa-miR-130a-3p hsa-miR-1275 hsa-miR-15b-5p hsa-miR-513a-3p hsa-miR-6811-3p hsa-miR-6513-5p hsa-miR-29b-3p hsa-miR-8069 hsa-miR-222-3p hsa-miR-877-3p hsa-miR-6760-5p
hsa-miR-6735-3p hsa-miR-574-5p hsa-miR-4295 hsa-miR-3943 hsa-miR-3688-3p hsa-miR-8085 hsa-miR-4447 hsa-miR-510-3p hsa-miR-4286 hsa-miR-656-5p hsa-miR-6731-5p hsa-miR-4756-5p hsa-miR-625-5p hsa-miR-335-3p hsa-miR-630 hsa-miR-101-3p hsa-miR-1262 hsa-miR-4533 hsa-miR-190a-3p hsa-miR-211-3p hsa-miR-5691 hsa-miR-154-5p hsa-miR-6890-3p hsa-miR-526b-5p hsa-miR-190a-5p
hsa-miR-6718-5p hsa-miR-1298-5p hsa-miR-4775 hsa-miR-519a-3p hsa-miR-605-5p hsa-miR-6071 hsa-miR-1912-3p hsa-let-7d-5p hsa-miR-3185 hsa-miR-567 hsa-miR-4293 hsa-miR-4284 hsa-miR-4510 hsa-miR-7156-5p hsa-miR-4270 hsa-miR-212-3p hsa-miR-125a-3p hsa-miR-3675-3p hsa-miR-4480 hsa-miR-455-3p hsa-miR-23a-3p hsa-miR-4536-5p hsa-miR-4330 hsa-miR-3689a-3p hsa-miR-1827
hsa-miR-503-3p hsa-miR-497-5p hsa-miR-424-5p hsa-miR-6831-5p hsa-miR-3123 hsa-miR-92a-2-5p hsa-miR-6893-5p hsa-miR-3714 hsa-miR-217-5p hsa-miR-3606-3p hsa-miR-8064 hsa-miR-1184 hsa-miR-328-5p hsa-miR-5581-3p hsa-miR-6738-5p hsa-miR-1251-5p hsa-miR-3609 hsa-miR-3934-5p hsa-let-7f-5p hsa-miR-132-3p hsa-miR-30c-2-3p hsa-miR-6741-5p hsa-miR-199a-3p hsa-miR-7702 hsa-miR-6788-5p
hsa-miR-1293 hsa-miR-4786-5p hsa-miR-106a-3p hsa-miR-6889-3p hsa-miR-575 hsa-miR-6754-3p hsa-miR-5008-3p hsa-miR-3202 hsa-miR-7160-5p hsa-miR-3913-5p hsa-miR-148a-3p hsa-miR-34a-5p hsa-miR-296-3p hsa-miR-4748 hsa-miR-8071 hsa-miR-378a-5p hsa-miR-4698 hsa-miR-4678 hsa-miR-1825 hsa-miR-520g-5p hsa-miR-581 hsa-miR-490-5p hsa-miR-4257 hsa-miR-372-5p hsa-miR-6771-3p
hsa-miR-18b-5p hsa-miR-498-5p hsa-miR-106a-5p hsa-miR-6825-5p hsa-miR-6867-5p hsa-miR-19b-3p hsa-miR-6826-3p hsa-miR-539-5p hsa-miR-6885-5p hsa-miR-138-5p hsa-miR-423-5p hsa-miR-522-5p hsa-miR-412-3p hsa-miR-6514-3p hsa-miR-6872-3p hsa-miR-4252 hsa-miR-4709-3p hsa-miR-383-3p hsa-miR-4483 hsa-miR-548j-3p hsa-miR-615-3p hsa-miR-4463 hsa-miR-4323 hsa-miR-215-5p hsa-miR-4273
hsa-miR-202-5p hsa-miR-4804-5p hsa-miR-450a-1-3p hsa-miR-6797-5p hsa-miR-3122 hsa-miR-548x-5p hsa-miR-3194-5p hsa-miR-149-5p hsa-miR-377-5p hsa-miR-4509 hsa-miR-4761-5p hsa-miR-29a-3p hsa-miR-9-5p hsa-miR-6878-3p hsa-miR-4711-3p hsa-miR-548aw hsa-miR-1287-3p hsa-miR-887-5p hsa-miR-6504-3p hsa-miR-3178 hsa-miR-4651 hsa-miR-4768-3p hsa-miR-6720-5p hsa-miR-130a-5p hsa-miR-299-3p
hsa-miR-3926 hsa-miR-4673 hsa-miR-7109-5p hsa-miR-6858-5p hsa-miR-6728-3p hsa-miR-6778-5p hsa-miR-4722-5p hsa-miR-4680-5p hsa-miR-759 hsa-miR-4749-3p hsa-miR-6133 hsa-miR-6808-5p hsa-miR-3666 hsa-miR-192-3p hsa-miR-4259 hsa-miR-519b-5p hsa-let-7b-5p hsa-miR-6837-3p hsa-miR-765 hsa-miR-6754-5p hsa-miR-548s hsa-miR-4666a-5p hsa-miR-6510-5p hsa-miR-146b-5p hsa-miR-3613-3p
hsa-miR-4514 hsa-miR-3689d hsa-miR-4684-5p hsa-miR-548aj-3p hsa-miR-6791-5p hsa-miR-4739 hsa-miR-302a-5p hsa-miR-5591-5p hsa-miR-423-3p hsa-miR-8068 hsa-miR-3190-5p hsa-miR-766-5p hsa-miR-7151-5p hsa-miR-6873-3p hsa-miR-4747-5p hsa-miR-939-5p hsa-miR-6779-5p hsa-miR-6765-5p hsa-miR-561-3p hsa-miR-520g-3p hsa-miR-1233-5p hsa-miR-606 hsa-miR-889-3p hsa-miR-6077 hsa-miR-548g-5p
hsa-miR-4762-3p hsa-miR-29c-3p hsa-miR-6884-5p hsa-miR-193b-3p hsa-miR-922 hsa-miR-6875-3p hsa-miR-4276 hsa-miR-3605-5p hsa-miR-4753-3p hsa-miR-876-3p hsa-miR-624-3p hsa-miR-4793-3p hsa-miR-1272 hsa-miR-6838-5p hsa-miR-6795-5p hsa-miR-143-3p hsa-miR-3929 hsa-miR-143-5p hsa-miR-125a-5p hsa-miR-548aq-3p hsa-miR-5011-5p hsa-miR-1228-3p hsa-miR-6780b-5p hsa-miR-550b-2-5p hsa-miR-155-3p
hsa-miR-4460 hsa-miR-376c-3p hsa-miR-519b-3p hsa-miR-26b-5p hsa-miR-6800-5p hsa-miR-4478 hsa-miR-20a-5p hsa-miR-513c-3p hsa-miR-874-5p hsa-miR-551b-3p hsa-miR-24-3p hsa-miR-4644 hsa-miR-3665 hsa-miR-5700 hsa-miR-6088 hsa-miR-411-3p hsa-miR-4768-5p hsa-miR-548c-3p hsa-miR-340-5p hsa-miR-3921 hsa-miR-3150a-3p hsa-miR-6780a-5p hsa-miR-605-3p hsa-miR-545-3p hsa-miR-4705
hsa-miR-940 hsa-miR-192-5p hsa-miR-4650-3p hsa-miR-495-3p hsa-miR-4789-3p hsa-miR-6130 hsa-miR-6802-3p hsa-miR-6858-3p hsa-miR-22-3p hsa-let-7c-5p hsa-miR-15a-5p hsa-miR-6745 hsa-miR-6512-3p hsa-miR-4712-3p hsa-miR-6865-3p hsa-miR-3692-5p hsa-miR-190b-5p hsa-miR-548g-3p hsa-miR-6819-3p hsa-miR-4709-5p hsa-miR-4670-3p hsa-miR-128-3p hsa-miR-425-5p hsa-miR-3689b-3p hsa-miR-1245a
hsa-miR-519c-3p hsa-miR-4755-3p hsa-miR-103a-3p hsa-miR-518f-5p hsa-miR-4525 hsa-miR-4742-3p hsa-miR-7156-3p hsa-miR-4778-3p hsa-miR-4659b-3p hsa-miR-151a-3p hsa-miR-1304-3p hsa-miR-1264 hsa-miR-130b-3p hsa-miR-603 hsa-miR-129-1-3p hsa-miR-5739 hsa-miR-4708-5p hsa-miR-31-3p hsa-miR-2681-5p hsa-miR-6129 hsa-miR-3165 hsa-miR-920 hsa-miR-95-5p hsa-miR-5684 hsa-miR-193a-3p
hsa-miR-7847-3p hsa-miR-4271 hsa-miR-6840-3p hsa-miR-4744 hsa-miR-223-5p hsa-miR-657 hsa-miR-181a-5p hsa-miR-379-3p hsa-miR-4665-5p hsa-miR-586 hsa-miR-6736-5p hsa-miR-5196-5p hsa-miR-93-3p hsa-miR-3691-3p hsa-miR-218-5p hsa-miR-608 hsa-miR-16-5p hsa-miR-30a-5p hsa-miR-106b-5p hsa-miR-4282 hsa-miR-6842-5p hsa-miR-661 hsa-miR-548f-5p hsa-miR-513b-5p hsa-miR-320a-3p
hsa-miR-2355-5p hsa-miR-942-5p hsa-miR-130b-5p hsa-miR-301b-3p hsa-miR-1249-5p hsa-miR-1227-3p hsa-miR-421 hsa-miR-4694-3p hsa-miR-4770 hsa-miR-944 hsa-miR-877-5p hsa-miR-1305 hsa-miR-520d-5p hsa-miR-3184-5p hsa-miR-133b hsa-miR-3194-3p hsa-miR-184 hsa-miR-4776-3p hsa-miR-454-3p hsa-miR-371b-5p hsa-miR-508-5p hsa-miR-484 hsa-miR-4662a-3p hsa-miR-337-3p hsa-miR-548am-3p
hsa-miR-5194 hsa-miR-3175 hsa-miR-4676-5p hsa-miR-7152-3p hsa-miR-141-5p hsa-miR-519e-5p hsa-miR-140-5p hsa-miR-551a hsa-miR-6739-3p hsa-miR-27b-3p hsa-miR-448 hsa-miR-6847-3p hsa-miR-4659a-3p hsa-miR-3620-3p hsa-miR-505-3p hsa-miR-6737-3p hsa-miR-3065-5p hsa-miR-6795-3p hsa-miR-4493 hsa-miR-6835-5p hsa-miR-3197 hsa-miR-4717-3p hsa-miR-32-5p hsa-miR-5087 hsa-miR-548ah-5p
hsa-miR-6833-3p hsa-miR-5186 hsa-miR-4667-3p hsa-miR-4306 hsa-miR-301a-3p hsa-miR-5008-5p hsa-miR-6783-5p hsa-miR-6726-5p hsa-miR-10b-5p hsa-miR-6499-3p hsa-miR-582-5p hsa-miR-7110-5p hsa-miR-4653-5p hsa-miR-23c hsa-miR-297 hsa-miR-3927-3p hsa-miR-19a-3p hsa-miR-4700-5p hsa-miR-6756-5p hsa-miR-7159-5p hsa-miR-1225-3p hsa-miR-496 hsa-miR-181b-2-3p hsa-miR-4537 hsa-miR-5093
hsa-miR-329-3p hsa-miR-766-3p hsa-miR-6516-5p hsa-miR-6751-5p hsa-miR-3937 hsa-miR-19a-5p hsa-miR-27a-3p hsa-miR-5699-5p hsa-miR-3662 hsa-miR-6507-5p hsa-miR-221-3p hsa-miR-1252-3p hsa-miR-153-3p hsa-miR-4433a-3p hsa-miR-6805-3p hsa-miR-483-3p hsa-miR-363-5p hsa-miR-17-5p hsa-miR-4725-3p hsa-miR-1285-5p hsa-miR-373-5p hsa-miR-194-3p hsa-miR-30c-1-3p hsa-miR-6803-5p hsa-miR-3973
hsa-miR-5692a hsa-miR-194-5p hsa-miR-376a-5p hsa-miR-186-5p hsa-miR-6729-5p hsa-miR-4308 hsa-miR-523-5p hsa-miR-1229-3p hsa-miR-3679-3p hsa-miR-764 hsa-miR-519a-5p hsa-miR-129-5p hsa-miR-185-5p hsa-miR-5582-3p hsa-miR-30b-3p hsa-miR-4649-5p hsa-miR-146a-5p hsa-miR-152-3p hsa-miR-21-5p hsa-miR-1251-3p hsa-miR-518d-5p hsa-miR-6827-3p hsa-miR-28-5p hsa-miR-4472 hsa-miR-6081
hsa-miR-1255a hsa-miR-6763-5p hsa-miR-548m hsa-miR-148b-3p hsa-miR-4777-5p hsa-miR-331-5p hsa-miR-92a-3p hsa-miR-133a-3p hsa-miR-205-3p hsa-miR-124-3p hsa-miR-5688 hsa-miR-20a-3p hsa-miR-92b-3p hsa-miR-3925-3p hsa-miR-4738-3p hsa-miR-10a-3p hsa-miR-5701 hsa-miR-3928-3p hsa-miR-4667-5p hsa-miR-429 hsa-miR-3689c hsa-miR-7703 hsa-miR-7157-3p hsa-miR-6086 hsa-miR-512-5p
hsa-miR-519c-5p hsa-miR-573 hsa-miR-7106-5p hsa-miR-2681-3p hsa-miR-3192-3p hsa-miR-6769a-3p hsa-miR-1260b hsa-miR-485-5p hsa-miR-4448 hsa-miR-558 hsa-miR-520f-3p hsa-miR-3922-5p hsa-miR-4699-3p hsa-miR-1277-5p hsa-miR-125b-5p hsa-miR-6777-3p hsa-miR-4784 hsa-miR-576-5p hsa-miR-5787 hsa-miR-6849-3p hsa-miR-107 hsa-miR-4729 hsa-miR-4786-3p hsa-let-7i-5p hsa-miR-98-5p
hsa-miR-6799-5p hsa-miR-939-3p hsa-miR-335-5p hsa-miR-5010-5p hsa-miR-6851-5p hsa-miR-493-3p hsa-miR-203b-5p hsa-miR-548ah-3p hsa-miR-4789-5p hsa-miR-3944-5p hsa-miR-214-5p hsa-miR-382-5p hsa-miR-18a-5p hsa-miR-4508 hsa-miR-3150b-3p hsa-miR-6832-3p hsa-miR-6883-5p hsa-miR-548ae-3p hsa-miR-4645-5p hsa-miR-1255b-5p hsa-miR-1295b-5p hsa-miR-4279 hsa-miR-6126 hsa-miR-200a-3p hsa-miR-510-5p
hsa-miR-1263 hsa-miR-526a-5p hsa-miR-4692 hsa-miR-548x-3p hsa-miR-6807-3p hsa-miR-6734-5p hsa-miR-1914-3p hsa-miR-7977 hsa-miR-2682-3p hsa-miR-665 hsa-miR-4292 hsa-miR-298 hsa-miR-4695-5p hsa-miR-6870-3p hsa-miR-1-3p hsa-miR-26a-5p hsa-miR-8089 hsa-miR-129-2-3p hsa-miR-7-5p hsa-miR-3658

microRNA set: negative regulation of tumor necrosis factor production (GO:0032720)
